# lissencephaly 7 with cerebellar hypoplasia

Organism: Danio rerio
Source: Alliance of Genome Resources disease annotations
Evidence codes: IEA electronic annotation

A lissencephaly characterized by lack of psychomotor development, facial dysmorphism, arthrogryposis, and early-onset intractable seizures resulting in death in infancy that has material basis in homozygous or compound heterozygous mutation in the CDK5 gene on chromosome 7q36.1.

Associated genes (1):
- cdk5 (cyclin dependent kinase 5): implicated via orthology, IEA based on CDK5 (Hsa), PHO85 (Sce)

Identifier: DOID:0112231
Synonyms: CDK5-RELATED CONDITION; LIS7
Parent terms: is a lissencephaly; is a autosomal recessive disease; is a cerebellar hypoplasia
